# postsynaptic endocytic zone

Organism: Rattus norvegicus
Source: Gene Ontology annotations
Aspect: cellular component
Evidence codes: IDA direct assay; IMP mutant phenotype; ISO sequence orthology

A stably positioned site of clathrin adjacent and physically attached to the postsynaptic specialization, which is the site of endocytosis of post-synaptic proteins.

Genes annotated directly (18):
- Amph (amphiphysin): is active in, IDA (part of hippocampal formation) PMID:35072626; IMP (part of hippocampal formation) PMID:35072626
- Ap2a1 (adaptor related protein complex 2 subunit alpha 1): is active in, ISO
- Ap2b1 (adaptor related protein complex 2 subunit beta 1): is active in, IDA (part of hippocampal formation) PMID:35072626; IMP (part of hippocampal formation) PMID:35072626
- Caly (calcyon neuron-specific vesicular protein): is active in, ISO
- Clta (clathrin, light chain A): is active in, IDA PMID:35072626; IMP PMID:35072626; ISO
- Cltc (clathrin heavy chain): is active in, ISO
- Dnm2 (dynamin 2): is active in, IDA (part of hippocampal formation) PMID:35072626; IMP (part of hippocampal formation) PMID:35072626
- Epn2 (epsin 2): is active in, IDA (part of hippocampal formation) PMID:35072626; IMP (part of hippocampal formation) PMID:35072626
- Eps15 (epidermal growth factor receptor pathway substrate 15): is active in, IDA (part of hippocampal formation) PMID:35072626; IMP (part of hippocampal formation) PMID:35072626
- Fcho1 (FCH and mu domain containing endocytic adaptor 1): is active in, IDA (part of hippocampal formation) PMID:35072626; IMP (part of hippocampal formation) PMID:35072626
- Hip1r (huntingtin interacting protein 1 related): is active in, IDA (part of hippocampal formation) PMID:35072626; IMP (part of hippocampal formation) PMID:35072626
- Itsn1 (intersectin 1): is active in, IDA (part of hippocampal formation) PMID:35072626; IMP (part of hippocampal formation) PMID:35072626
- Nrn1 (neuritin 1): is active in, IDA PMID:15541315; IMP PMID:15541315
- Picalm (phosphatidylinositol binding clathrin assembly protein): is active in, IDA (part of hippocampal formation) PMID:35072626; IMP (part of hippocampal formation) PMID:35072626
- Pick1 (protein interacting with PRKCA 1): is active in, IDA (part of glutamatergic synapse; part of hippocampal formation) PMID:28855251; IMP (part of glutamatergic synapse; part of hippocampal formation) PMID:28855251
- Rnf216 (ring finger protein 216): is active in, IDA (part of Schaffer collateral - CA1 synapse) PMID:24945773
- Sh3glb2 (SH3 domain-containing GRB2-like endophilin B2): is active in, IDA (part of glutamatergic synapse; part of hippocampal formation) PMID:26776730; IMP (part of glutamatergic synapse; part of hippocampal formation) PMID:26776730
- Syne1 (spectrin repeat containing nuclear envelope protein 1): is active in, IDA (part of glutamatergic synapse; part of hippocampal formation) PMID:15541315; IDA (part of hippocampal formation) PMID:35072626; IMP (part of hippocampal formation) PMID:35072626

Further genes annotated to more specific terms (3):
- Rab5a (RAB5A, member RAS oncogene family)
- Dnm3 (dynamin 3)
- Rab5al1 (Rab5a, member RAS oncogene family-like 1)

Identifier: GO:0098843
Parent terms: is a cellular anatomical structure; part of postsynapse
Child terms with annotated genes: postsynaptic endocytic zone membrane (3)
